Set: mRNA-containing ribonucleoprotein complex export from nucleus (GO:0071427)
Species: Caenorhabditis elegans
Database: WormEnrichr library Coexpression Predicted GO Biological Process 2018
Set type: genes predicted for the term from their co-expression with genes already linked to it

Genes (101):
ctf-4, ran-1, act-2, pash-1, pcn-1, F13B12.1, mrg-1, adr-2, tim-1, apc-1, cyb-1, npp-10, rpa-2, slx-1, lmn-1, mtr-4, vrk-1, skp-1, dsh-2, hcp-6, icp-1, eftu-2, tftc-3, sas-6, gmpr-1,
npp-19, lin-35, cfp-1, eri-5, ndc-80, lex-1, toe-2, lin-65, fzy-1, scc-1, npp-15, capg-2, pig-1, him-10, hcf-1, syf-3, rnh-2, mcm-7, nasp-2, rfc-3, plk-1, rpa-1, sut-6, pold-1, lin-53,
swsn-2.2, zyg-12, mei-1, ari-1.2, flh-1, pri-1, ergo-1, tba-1, mcm-10, him-17, sftb-1, gon-4, fbxl-2, bub-3, drsh-1, rnr-2, knl-1, rnr-1, stip-1, wdr-5.1, mes-4, mcm-4, prmt-9, lrr-1, tdp-1,
dpl-1, ddx-17, hira-1, cyk-4, spt-16, npp-5, zen-4, cdk-1, ani-1, hel-1, efl-1, prp-19, cdl-1, dscc-1, zipt-2.4, rae-1, npp-18, isw-1, hsr-9, mus-101, kle-2, orc-5, F56F11.4, san-1, npp-2,
srrt-1
